Organism: Homo sapiens
Source: miEAA, NPInter mature

microRNAs (51):
- hsa-miR-3134
- hsa-miR-421
- hsa-miR-17-3p
- hsa-miR-1264
- hsa-miR-520a-3p
- hsa-miR-3117-3p
- hsa-miR-106a-3p
- hsa-miR-4291
- hsa-miR-1468-5p
- hsa-miR-493-3p
- hsa-miR-519d-3p
- hsa-miR-302b-3p
- hsa-miR-646
- hsa-miR-302e
- hsa-miR-1237-3p
- hsa-miR-548x-3p
- hsa-miR-185-3p
- hsa-miR-767-3p
- hsa-miR-107
- hsa-miR-103a-2-5p
- hsa-miR-302c-3p
- hsa-miR-520d-3p
- hsa-miR-4263
- hsa-miR-517b-3p
- hsa-miR-302f
- hsa-miR-136-3p
- hsa-miR-520b-3p
- hsa-miR-520c-3p
- hsa-miR-211-5p
- hsa-miR-373-3p
- hsa-miR-204-5p
- hsa-miR-372-3p
- hsa-miR-20b-3p
- hsa-miR-20a-3p
- hsa-miR-520f-3p
- hsa-miR-1261
- hsa-miR-578
- hsa-miR-335-3p
- hsa-miR-302a-3p
- hsa-miR-1251-5p
- hsa-miR-520e-3p
- hsa-miR-3137
- hsa-miR-526b-3p
- hsa-miR-106b-3p
- hsa-miR-596
- hsa-miR-29a-3p
- hsa-miR-3143
- hsa-miR-4279
- hsa-miR-567
- hsa-miR-302d-3p
- hsa-miR-93-3p

microRNA set: MAP3K4
